gnathal segment
Drosophila melanogaster, FlyBase phenotype annotations (phenotypic class, or the anatomical structure affected)

The head segments that develop posterior to the embryonic/larval mouth.

Identifier: FBbt:00000011
Parent terms: is a head segment
Child terms with annotated genes: mandibular segment (13); maxillary segment (66); labial segment (81); embryonic gnathal segment (36); embryonic/larval corpus allatum (2); embryonic/larval corpus cardiacum (4); larval gnathal segment (19); adult gnathal segment (83); gnathal neuromere (2)

Genes whose perturbation gives this phenotype (1):
- hb (hunchback): hb<2> PMID:3082519

Further genes annotated to more specific terms (136):
- acj6 (abnormal chemosensory jump 6)
- alka (alkaliphile)
- Antp (Antennapedia)
- aos (argos)
- apt (apontic)
- arm (armadillo)
- ato (atonal)
- bcd (bicoid)
- bowl (brother of odd with entrails limited)
- br (broad)
- brk (brinker)
- btd (buttonhead)
- Btk (Bruton tyrosine kinase)
- Chi (Chip)
- chico (chico)
- cnc (cap-n-collar)
- Cpsf160 (Cleavage and polyadenylation specificity factor 160)
- cv-c (crossveinless c)
- dco (discs overgrown)
- Debcl (Death executioner Bcl-2)
- Delta (delta)
- Dfd (Deformed)
- Dipr (Distal into proximal)
- Dll (Distal-less)
- dpp (decapentaplegic)
- E(spl)m8-HLH (Enhancer of split m8, helix-loop-helix)
- Egfr (Epidermal growth factor receptor)
- emc (extra macrochaetae)
- ems (empty spiracles)
- en (engrailed)
- esc (extra sexcombs)
- exd (extradenticle)
- exu (exuperantia)
- ey (eyeless)
- eya (eyes absent)
- Fas2 (Fasciclin 2)
- fkh (fork head)
- fs(1)h (female sterile (1) homeotic)
- fs(1)M3 (female sterile (1) M3)
- fs(1)N (female sterile (1) Nasrat)
- ftz (fushi tarazu)
- Galphao (G protein alpha subunit o)
- gcm (glial cells missing)
- gl (glass)
- Gr22e (Gustatory receptor 22e)
- Gr22f (Gustatory receptor 22f)
- Gr32a (Gustatory receptor 32a)
- Gr33a (Gustatory receptor 33a)
- Gr39b (Gustatory receptor 39b)
- Gr59c (Gustatory receptor 59c)
- Gr5a (Gustatory receptor 5a)
- Gr64a (Gustatory receptor 64a)
- Gr8a (Gustatory receptor 8a)
- Gr98a (Gustatory receptor 98a)
- Gr9a (Gustatory receptor 9a)
- gro (groucho)
- gt (giant)
- gustA (gustatory-defective A)
- gustB (gustatory-defective B)
- hbn (homeobrain)
- hh (hedgehog)
- hry (hairy)
- hth (homothorax)
- Ir25a (Ionotropic receptor 25a)
- Ir51b (Ionotropic receptor 51b)
- Ir56b (Ionotropic receptor 56b)
- Ir67a (Ionotropic receptor 67a)
- Ir76b (Ionotropic receptor 76b)
- Ir7a (Ionotropic receptor 7a)
- Ir7c (Ionotropic receptor 7c)
- Ir7g (Ionotropic receptor 7g)
- Ir94f (Ionotropic receptor 94f)
- Kap3 (Kinesin associated protein 3)
- kkv (krotzkopf verkehrt)
- kn (knot)
- l(1)2Ae (lethal (1) 2Ae)
- l(2)gd1 (lethal (2) giant discs 1)
- l(2)gl (lethal (2) giant larvae)
- l(2)talc (lethal (2) tumorous antennal, labial, clypeo-labral imaginal discs)
- lab (labial)
- lush (lush)
- lz (lozenge)
- mam (mastermind)
- mir-279 (mir-279 stem loop)
- mod (modulo)
- mxc (multi sex combs)
- N (Notch)
- nej (nejire)
- nkd (naked cuticle)
- norpA (no receptor potential A)
- obk (obake)
- Obp49a (Odorant-binding protein 49a)
- oc (ocelliless)
- odd (odd skipped)
- omm (ommatoreductum)
- opa (odd paired)
- Osi23 (Osiris 23)
- OtopLa (Otopetrin-like a)
- pb (proboscipedia)
- Poxn (Pox neuro)
- ppk28 (pickpocket 28)
- prd (paired)
- ptc (patched)
- qed (qed)
- Raf (Raf oncogene)
- rde (reduced eye)
- rdgB (retinal degeneration B)
- retn (retained)
- robo2 (roundabout 2)
- run (runt)
- salm (spalt major)
- Scr (Sex combs reduced)
- skd (skuld)
- slp1 (sloppy paired 1)
- slpr (slipper)
- smo (smoothened)
- sog (short gastrulation)
- spen (split ends)
- ss (spineless)
- stout (strung out)
- TfAP-2 (Transcription factor AP-2)
- tfd
- tgo (tango)
- tor (torso)
- trk (trunk)
- Trl (Trithorax-like)
- TrpA1 (Transient receptor potential cation channel A1)
- trpl (transient receptor potential-like)
- trx (trithorax)
- tsh (teashirt)
- tsl (torso-like)
- Ubx (Ultrabithorax)
- vvl (ventral veins lacking)
- wg (wingless)
- Wnt6 (Wnt oncogene analog 6)
- zip (zipper)
